Organism: Xenopus tropicalis
Source: Gene Ontology annotations
Aspect: biological process
Evidence codes: IBA biological aspect of ancestor; ISS sequence or structural similarity

Genes annotated directly (4):
- sack1d (scaffolding CK1 anchoring protein D): involved in, IBA
- styx (serine/threonine/tyrosine interacting protein): involved in, IBA
- traf7 (TNF receptor associated factor 7): involved in, IBA
- ywhaz (tyrosine 3-monooxygenase/tryptophan 5-monooxygenase activation protein zeta): acts upstream of or within, ISS

Further genes annotated to more specific terms (32):
spry4, f2rl1, pdgfd, dusp6, pdgfb, fgfr4, ptpn1, ndrg4, spred3, pde8b, cd44, dstyk, spry1, pdgfa, alkal1, pde8a, spry2, ptpn11b, flcn, ptpn2, garem1, dusp9, tnip1, dusp4, ptpn11,
crkl, arrb2, dusp7, adcyap1, alkal2, radx, spry3

GO term: regulation of ERK1 and ERK2 cascade
Any process that modulates the frequency, rate or extent of signal transduction mediated by the ERK1 and ERK2 cascade.
Identifier: GO:0070372
Synonyms: regulation of ERK1 and ERK2 signaling pathway; regulation of ERK1 and ERK2 signalling pathway; regulation of ERK1/2 cascade
Parent terms: is a regulation of MAPK cascade
Regulates: regulates ERK1 and ERK2 cascade
Child terms with annotated genes: negative regulation of ERK1 and ERK2 cascade (13); positive regulation of ERK1 and ERK2 cascade (19)
